Organism: Homo sapiens
Source: DSigDB
Evidence: PubChem bioassay activity

Targets (1):
- TDP1 (tyrosyl-DNA phosphodiesterase 1): Potency 5.8048 uM; Potency 10.3225 uM

Compound: Guanosine, 2'-deoxy-
